Term: aplastic anemia
Species: Homo sapiens
Database: DISEASES (Jensen lab), knowledge channel; confidence from 1 to 5
Description: A normocytic anemia that is characterized by a deficiency of red blood cells, white blood cells and platelets produced by bone marrow.
Identifier: DOID:12449
Synonyms: aplastic anemias; hypoplastic anemia; hypoplastic anemias
Parent terms: is a normocytic anemia; is a Bone Marrow Failure Disorders
Child terms with annotated genes: congenital hypoplastic anemia (48); sideroblastic anemia (4)

Genes annotated directly: confidence 5, MedlinePlus | confidence 4, UniProtKB-KW (37):
- BRCA2 (BRCA2 DNA repair associated)
- FANCE (FA complementation group E)
- FANCL (FA complementation group L)
- TSR2 (TSR2 ribosome maturation factor)
- RPL5 (ribosomal protein L5)
- RPS10 (ribosomal protein S10)
- FANCI (FA complementation group I)
- FANCG (FA complementation group G)
- FANCC (FA complementation group C)
- RPS24 (ribosomal protein S24)
- PALB2 (partner and localizer of BRCA2)
- BRIP1 (BRCA1 interacting DNA helicase 1)
- RPS17 (ribosomal protein S17)
- ERCC4 (ERCC excision repair 4, endonuclease catalytic subunit)
- BRCA1 (BRCA1 DNA repair associated)
- RPL27 (ribosomal protein L27)
- RAD51 (RAD51 recombinase)
- XRCC2 (X-ray repair cross complementing 2)
- RPS26 (ribosomal protein S26)
- FANCA (FA complementation group A)
- RPL26 (ribosomal protein L26)
- RPL35A (ribosomal protein L35a)
- FANCF (FA complementation group F)
- RPL15 (ribosomal protein L15)
- RPS29 (ribosomal protein S29)
- RPS28 (ribosomal protein S28)
- RFWD3 (ring finger and WD repeat domain 3)
- SLX4 (SLX4 structure-specific endonuclease subunit)
- RAD51C (RAD51 paralog C)
- FANCB (FA complementation group B)
- RPS19 (ribosomal protein S19)
- RPS7 (ribosomal protein S7)
- FANCD2 (FA complementation group D2)
- RPL11 (ribosomal protein L11)
- MAD2L2 (mitotic arrest deficient 2 like 2)
- UBE2T (ubiquitin conjugating enzyme E2 T)
- RPS27 (ribosomal protein S27)

Genes annotated directly: confidence 4, UniProtKB-KW (4):
HEATR3, RPL18, RPL35, RPS15A

Genes annotated directly: confidence 5, MedlinePlus (7):
FAAP100 FANCM GATA1 RPL31 RPL36 RPS15 RPS27A

Further genes annotated to more specific terms (4):
ABCB7, ALAS2, SLC40A1, TRNT1
